# cellular response to water deprivation (GO:0042631)

Organism: Rattus norvegicus
Source: miEAA, GO Annotations indirect mature

microRNAs (1):
- rno-miR-34c-5p
